microRNA set: YBX1
Species: Homo sapiens
Database: miEAA, NPInter mature

microRNAs (6):
hsa-miR-106b-3p, hsa-miR-149-3p, hsa-miR-25-3p, hsa-miR-605-5p, hsa-miR-615-3p, hsa-miR-744-3p
